Relations of Homo sapiens KRT3 in curated interaction databases, through Pathway Commons

KRT3 interacts with AP2M1 (BioGRID) [PMID 19380743]; AR (BioGRID) [PMID 32814769]; BPIFA1 (IntAct/BioGRID) [PMID 32296183]; C3orf62 (IntAct/BioGRID) [PMID 32296183]; CBL (BioGRID) [PMID 19380743]; CCDC197 (IntAct/BioGRID) [PMID 32296183]; CHD3 (BioGRID) [PMID 28977666]; CHD4 (BioGRID) [PMID 28977666]; COPS5 (IntAct/BioGRID) [PMID 21145461]; CRK (BioGRID) [PMID 19380743]; CUL5 (IntAct/BioGRID) [PMID 21145461]; DEUP1 (IntAct/BioGRID) [PMID 32296183]; EGFR (BioGRID) [PMID 28065597]; EPPK1 (BioGRID) [PMID 33961781]; EPS15 (BioGRID) [PMID 19380743]; FAAP100 (BioGRID) [PMID 33961781]; FHIP1A (IntAct) [PMID 34882091]; FHIP1B (IntAct) [PMID 34882091]; FHIP2A (IntAct) [PMID 34882091]; FHIP2B (IntAct) [PMID 34882091]; GABARAPL1 (IntAct) [PMID 20562859]; GABARAPL2 (IntAct) [PMID 20562859]; HAUS1 (IntAct/BioGRID) [PMID 32296183]; HEXIM1 (BioGRID) [PMID 29845934]; HGS (IntAct/BioGRID) [PMID 32296183].
KRT3 interacts with HNRNPU (BioGRID) [PMID 22939629]; HOOK2 (IntAct) [PMID 34882091]; HP1BP3 (BioGRID) [PMID 22939629]; HYI (BioGRID) [PMID 32296183]; INPPL1 (BioGRID) [PMID 19380743]; ITGAV (BioGRID) [PMID 22939629]; KIFC3 (IntAct/BioGRID) [PMID 32296183]; KRT14 (IntAct/BioGRID) [PMID 22939629, 32296183]; KRT16 (IntAct/BioGRID) [PMID 32296183]; KRT19 (IntAct/BioGRID) [PMID 32296183]; KRT20 (IntAct/BioGRID) [PMID 32296183]; KRT24 (IntAct/BioGRID) [PMID 32296183]; KRT25 (IntAct/BioGRID) [PMID 32296183]; KRT26 (IntAct/BioGRID) [PMID 32296183]; KRT27 (IntAct/BioGRID) [PMID 32296183]; KRT28 (IntAct/BioGRID) [PMID 32296183]; KRT31 (IntAct/BioGRID) [PMID 32296183]; KRT33B (IntAct/BioGRID) [PMID 32296183]; KRT34 (IntAct/BioGRID) [PMID 32296183]; KRT35 (IntAct/BioGRID) [PMID 32296183]; KRT36 (IntAct/BioGRID) [PMID 32296183]; KRT37 (IntAct/BioGRID) [PMID 32296183]; KRT38 (IntAct/BioGRID) [PMID 32296183]; KRT39 (IntAct/BioGRID) [PMID 32296183]; KRT5 (BioGRID) [PMID 22939629].
KRT3 interacts with KRT75 (IntAct/BioGRID) [PMID 32296183]; KRTAP13-2 (IntAct/BioGRID) [PMID 32296183]; LARP7 (BioGRID) [PMID 29845934]; LHX3 (IntAct/BioGRID) [PMID 32296183]; LURAP1 (IntAct/BioGRID) [PMID 32296183]; MINDY4 (BioGRID) [PMID 29795372]; NHLRC2 (BioGRID) [PMID 31594818]; NUP62 (IntAct/BioGRID) [PMID 32296183]; OIP5 (IntAct/BioGRID) [PMID 32296183]; PLEKHG4 (IntAct/BioGRID) [PMID 32296183]; PTEN (BioGRID) [PMID 30631154]; RNF208 (BioGRID) [PMID 31862882]; RNF8 (BioGRID) [PMID 35831895]; SAPCD2 (IntAct/BioGRID) [PMID 32296183]; SHC1 (BioGRID) [PMID 19380743]; SIRT6 (BioGRID) [PMID 24169447]; SKA3 (IntAct/BioGRID) [PMID 26496610]; SLX1A (IntAct) [PMID 19596235]; SLX1B (IntAct) [PMID 19596235]; SPAG5 (IntAct/BioGRID) [PMID 32296183]; TRAF1 (IntAct/BioGRID) [PMID 32296183]; TRAF6 (BioGRID) [PMID 27507811]; TRIM27 (IntAct/BioGRID) [PMID 32296183]; TRIM54 (IntAct/BioGRID) [PMID 32296183]; WASHC1 (BioGRID) [PMID 32296183].
KRT3 interacts with WWOX (IntAct/BioGRID) [PMID 32296183]; ZNF426 (IntAct/BioGRID) [PMID 32296183]; ZUP1 (BioGRID) [PMID 29563501].